Organism: Homo sapiens
Source: miEAA, GO Annotations indirect mature

microRNAs (10):
hsa-miR-181a-5p, hsa-miR-181b-5p, hsa-miR-181c-5p, hsa-miR-181d-5p, hsa-miR-4262, hsa-miR-4272, hsa-miR-543, hsa-miR-548at-5p, hsa-miR-7109-3p, hsa-miR-9-3p

microRNA set: retrotrapezoid nucleus neuron differentiation (GO:0061452)
